Ciliated Cell Lung CL:0000064
Mus musculus, Enrichr library Tabula Muris

Set type: marker genes of a cell type
Resource: https://tabula-muris.ds.czbiohub.org/

Genes (52):
- Morn5 (MORN repeat containing 5)
- Dnaaf19 (dynein axonemal assembly factor 19)
- Tsnaxip1 (translin-associated factor X (Tsnax) interacting protein 1)
- Ubxn10 (UBX domain protein 10)
- Ccdc30 (coiled-coil domain containing 30)
- Sntn (sentan, cilia apical structure protein)
- Tekt4 (tektin 4)
- Vwa3a (von Willebrand factor A domain containing 3A)
- Lrriq1 (leucine-rich repeats and IQ motif containing 1)
- Cdhr3 (cadherin-related family member 3)
- Cfap263 (cilia and flagella associated protein 263)
- Hs3st6 (heparan sulfate (glucosamine) 3-O-sulfotransferase 6)
- Nek5 (NIMA (never in mitosis gene a)-related expressed kinase 5)
- Ak7 (adenylate kinase 7)
- Fam47e (family with sequence similarity 47, member E)
- Lrrc34 (leucine rich repeat containing 34)
- Spag8 (sperm associated antigen 8)
- Spef2 (sperm flagellar 2)
- Fank1 (fibronectin type 3 and ankyrin repeat domains 1)
- Spata18 (spermatogenesis associated 18)
- Ttc29 (tetratricopeptide repeat domain 29)
- Stk33 (serine/threonine kinase 33)
- Efcab10 (EF-hand calcium binding domain 10)
- Dydc2 (DPY30 domain containing 2)
- Spag6 (sperm associated antigen 6)
- Tekt2 (tektin 2)
- Tmem212 (transmembrane protein 212)
- Ccdc121 (coiled-coil domain containing 121)
- Dnali1 (dynein, axonemal, light intermediate polypeptide 1)
- Lrguk (leucine-rich repeats and guanylate kinase domain containing)
- Ppp1r36 (protein phosphatase 1, regulatory subunit 36)
- Iqcg (IQ motif containing G)
- Agbl2 (ATP/GTP binding protein-like 2)
- Nek11 (NIMA (never in mitosis gene a)-related expressed kinase 11)
- Meig1 (meiosis expressed gene 1)
- Spag17 (sperm associated antigen 17)
- Tekt1 (tektin 1)
- Foxj1 (forkhead box J1)
- Mlf1 (myeloid leukemia factor 1)
- Ccdc33 (coiled-coil domain containing 33)
- Lrrc43 (leucine rich repeat containing 43)
- Iqub (IQ motif and ubiquitin domain containing)
- Ccdc60 (coiled-coil domain containing 60)
- Drc12 (dynein regulatory complex subunit 12)
- Agr3 (anterior gradient 3)
- Syt10 (synaptotagmin X)
- Tmem232 (transmembrane protein 232)
- Mak (male germ cell-associated kinase)
- Ldlrad1 (low density lipoprotein receptor class A domain containing 1)
- Rsph4a (radial spoke head 4 homolog A (Chlamydomonas))
- Ak8 (adenylate kinase 8)
- Ccdc40 (coiled-coil domain containing 40)
